# layer V of caudal entorhinal cortex

Organism: Homo sapiens
Source: Harmonizome dataset Allen Brain Atlas Prenatal Human Brain Tissue Gene Expression Profiles
Set type: tissue
Association: gene-tissue associations by differential expression of gene across tissues
Measurement: gene expression by microarray

High expression (1639):
FAM135A, OXTR, TPTE2P6, NBEA, DYNC1LI1, TCP11L1, CHRNA5, LRP12, C5orf22, EIF5, OXSR1, RPS6KA3, RASEF, FBXW12, CXCL1, MAP10, SBF2, GNA15, TSPAN16, RGS14, PAFAH1B2, NCAM2, SSU72P1, BMPR2, TRAPPC11,
RNF148, DGKH, MAGEB3, ALPI, HES2, EXOC6B, SMAP1, ZNF44, ZCCHC2, ZNF436, TRAPPC10, RAPGEF5, LRRC55, EXOC3L4, CLINT1, SLC38A1, STAC, C18orf15, BTBD1, GOLM2, TMEM74B, ITIH6, SAMD9, NORAD, GAGE6,
FBXO34, SERINC1, NEXMIF, CPEB4, ETV1, IMPG2, ZDBF2, ZBTB14, PEX1, NXF2, DDHD1, UPRT, ANO5, RHD, SCAND2P, FNDC3A, CYP27B1, RORB, NDST1, COQ7, CFHR4, SLC46A2, DNM1L, C1QTNF9, ARHGAP20,
PTPN1, GAGE12J, USP9X, MAP1B, SLC25A31, CLTC, ENPP3, MST1L, AQP9, LOC401913, CKM, TRIB2, USP46, TPRXL, DZANK1, ANLN, GLCE, TPTE2P1, DICER1, ARFGEF1, PSD3, KRAS, IL24, GNPTAB, CCDC158,
HMGCR, TUB, ASNSD1, NRIP1, IMPG1, DNAJB4, OTC, C9orf57, RPRD1A, PMS1, TIGD2, KCNH5, KLHL9, UBE2O, VEGFD, CDC7, EIF1AX, PDK1, HIF3A, RHOBTB2, TENT5B, CARF, NT5C3A, DNHD1, RAD18,
RNMT, SMARCA1, AOC2, PPP1R12A, ERLEC1, CCN2, CCT5, ZMYM2, SLC30A9, CCNB3, ATXN7L3, MEGF9, HK3, HIF1A, ARFGEF2, UBE3A, LOC100129361, LINC00421, RAB10, OR14I1, LGALSL, PRKAA2, METTL6, ENOX2, DES,
CDRT4, RAB23, SFMBT1, TENM3, ALS2CL, EXOC6, CLEC4A, AGPS, GDPD3, AASDHPPT, PAN3, LOC100133315, MTMR9, NXF5, TAF2, UBQLN2, RAB14, RIOK3, SLC35E3, ZNF182, CYP2J2, PRNP, TACSTD2, UMODL1, HCP5B,
BRINP3, SAMD12, FBXO15, KIAA0408, BTRC, FBXL4, ZYG11A, EXT1, ZNF134, TMED8, PPFIA2, SLC35A1, PIK3C2G, HOOK1, PTPRA, UAP1, NBPF4, USP53, MYSM1, FAM25C, LRPPRC, TAF9B, KIF5C, ZNF781, CANX,
C1QTNF9B, FOCAD, TRIM51, CASK, GNB4, SHOC2, ZNF343, PPP6R3, PIK3CA, LYPLA1, CDC42BPA, ADAT1, PKD1L2, TMEM8B, SLC60A1, KCNA6, RNF41, HEATR4, AKAP11, RMND5A, ARHGEF12, ADAMTS19, MATN1-AS1, TANGO6, PCLO,
STK4, AGBL3, CPLANE2, HMGCS1, NEK10, KLKB1, MYF6, FAM187B, VPS13B, SELENOI, JAK2, LOC202181, LARS2, TERF1, CHRNA3, DDX4, FAM13C, LOC100288367, ATAD1, PTGS2, GPM6A, SLC25A40, FOXD4L4, ELAPOR2, MAP3K19,
UBA6, CAMK2D, OPA1, DDX43, FSIP1, USP25, DPPA5, IL36RN, VEZT, OR2K2, SQLE, NPFFR2, CCDC82, ARMC8, C1orf87, TPRG1, C3orf36, NLRP12, VPS13A, COL23A1, ABHD2, MST1P2, ARL6IP1, ZYG11B, DAAM1,
TNFRSF9, KCNJ1, DACH2, GLS, AKAP10, YWHAZ, ZNF670, TAF4B, SIRT1, MAPK6, ST3GAL5, GORAB, BIVM, PPM1B, WDFY1, DUSP12, TYW5, HECW2, SLC9A6, PRKCI, VWA2, KIF2A, HCG26, UBQLNL, CYP4F35P,
DCN, HCCS, LPGAT1, GOLGA8A, HPS3, CSNK1A1, CMAHP, IRF1, DPY19L2, FAM131C, ADAM32, RAVER2, ST7L, TUBGCP5, SNX27, CFAP20DC, VIPR2, ZC3HAV1L, GOLT1B, DCLK1, PTPRO, TULP4, TRIM2, ATP8A2, CMPK2,
SNX25, FAXC, TBC1D12, GSKIP, RALA, ROCK2, GJA3, DHX33, SCN2A, SRPK2, IL17F, LINS1, VCPIP1, PRKAR2A, WNK3, SACM1L, SON, ENOPH1, SCHIP1, ANKRD10, UBE4A, LXN, ATP2B1, PCNX4, CPLX3,
OR9Q2, ROBO1, PANX1, GPR160, SLC39A10, C2orf69, PWWP3B, RALGAPA2, ATP8B2, VPS26A, SCAMP1, MATCAP2, PAQR9, OR13C8, LOC100128174, ZC2HC1A, VRK1, UBR3, PHLDA2, SYNPR, KIAA1549L, CUL4B, DCUN1D3, NUMA1, MED13,
CAMSAP2, PGPEP1L, LOC440895, SBNO1, ATL2, L1CAM, NAE1, PLAA, PRKCH, ZFP69, GOLGA6L2, F7, PDE7B, RNF180, ADCY10, DNAH5, LIG4, SNCA, TAF1, HSP90AA1, ELOVL7, STXBP3, EXTL2, AADAT, CACNA1F,
DIRAS2, PNPLA8, NUDCD1, PEAK1, LRRC40, LRRC63, IQSEC3P3, STARD3NL, TNFRSF11A, POMK, COP1, LARP1B, SPOCK1, LINC00896, ATG5, RAD21, RPL32P3, FAM234B, SPAG4, MGAT2, ARID4A, TTPAL, TM6SF1, AMN1, COL22A1,
RHOXF1, VPS50, ZNF45, PCYOX1, FYRD1, C3orf80, OPN1SW, TEX11, RHPN2P1, ACOT12, SLC16A7, GALNT11, CCT6A, ATR, CUL5, ZNF727, SCRN3, TMEM242, NOS1AP, NPR3, FAM153A, KBTBD11, KIDINS220, CSGALNACT2, ZC3H7A,
FRMD3, RELCH, NRXN1, STARD13, PRR32, BPNT2, PRDM10-DT, ELOVL3, TMEM161B, WDR48, BMAL1, ALDH1A2, ZNF513, LYRM7, PRKN, OR8D4, KBTBD6, RAD9A, DCK, SLC25A14, CHL1, EML5, KIFAP3, PRKAG2, TG,
ZNF248, RRM2B, MACC1, HYCC2, GPRIN3, LRRC3, GDF3, PRKDC, C12orf75, PDS5B, ZNF112, TRPC1, TRIM71, IFRD1, PRDM4, PIGK, KLHL42, RNF145, AKAP9, CDC40, ULK3, PCDHA8, GABRB3, ADO, B3GALNT1,
GREM2, KCNB1, PRR15, ATP2C1, EXOC1, DKFZp434L192, CMTM2, MARCHF11, RETREG1, ADIPOR2, TNFSF4, HECTD2, SLMAP, STAU2, TRIM39, LANCL1, FAM110B, SULT2B1, SPIN1, OXCT1, LOC100506282, OR9G9, TRAM1L1, REEP1, PUS7L,
RUFY3, SRFBP1, DCUN1D4, RPAP3, DCAF12L1, FOXA3, CXADRP3, NRDC, GRIA2, E2F3, SLFN14, TOMM70, MSH4, PI4KAP2, PYROXD1, TASOR, ERLEC1P1, C9orf43, GFM2, EI24, CPLANE1, AFF4, OR2T33, DRICH1, BCLAF1,
ACTL8, TOP3B, SF3B1, ZNF318, AHSA2P, ASXL3, DYNC1I2, IPCEF1, SDC3, ANKRD20A7P, RHCE, DCUN1D1, MATN2, RXFP1, ERO1A, MGC39545, PREP, HS1BP3, ATP2A2, PTPRS, LIMK2, TMEM209, CYGB, DNAJC10, ERGIC1,
OGT, TUSC3, ADCY6, LOC730268, OTUD4, FLG, XPR1, ITFG1, EEF1A1P24, TRMT1L, MSH3, TDG, TBX22, RPGRIP1L, CCT4, HOXA-AS2, TET3, LCTL, ZUP1, SYT1, PANK1, EXOC8, AAK1, GK, SULT4A1,
PDE5A, GALNT8, LOC728100, ARAP2, SPHK2, YIPF5, NUDT10, SH3YL1, CCDC85A, FUCA1, TAFA2, LRRIQ3, CREBZF, CAV2, ERVMER34-1, UBXN7, LYSMD1, DSG2, PKP1, TFDP1, MMP10, CPEB3, TMEM170B, ZBED1, TMEM237,
SOST, MAP4K3, KIF21A, ERCC4, DYRK2, C9orf152, ZNF835, CXADR, CDC42BPB, CYLD, YARS2, CREG2, CFAP97, PCDH19, LORICRIN, MFAP3, UST, SMIM13, NUBPL, DDX31, TRPA1, GET1, KLHL8, GK5, PHF14,
RLF, TNFAIP2, SCN8A, TSPYL1, EPHA7, BAG4, ADNP2, SPIN4, RYR3, LCOR, MYO9A, TCERG1L, SSTR2, LOC729409, SLC35B4, FBXO45, KIF3A, TSPYL5, PJA2, CSGALNACT1, RNF182, SMAD2, GPR88, PASK, HECTD1,
SSTR5, MIPOL1, WDR11, RRN3, FAM76A, RAB20, PEX5L, SS18L1, PIGX, SLC18A1, PNPT1, CYP19A1, DUSP18, ETNK1, ZNF12, LOC284825, FRY, RERGL, HAND2, MORC1, HEMK1, TAX1BP1, KIAA0825, ZNF287, SGIP1,
FAM20A, PPP3CA, ITGB7, GPD2, STAMBPL1, BTBD10, PCDHA3, C9orf40, ZNF808, RPA4, TM7SF3, UGCG, DIXDC1, PRKAR2B, ZNF663P, NWD2, TAS2R19, CCNL2, MYH8, LOC644135, OR8U1, ZFR, PKD2L1, CASC2, SLC66A1LP,
FGF7P3, USP32P2, ACTR3C, CLDN22, LINC03042, CLMN, BLOC1S2, LINC01341, HS6ST2, MATR3, UTP14C, ATRN, USP32, VN1R1, ACRV1, HSPA6, INTS4P1, PPP2R5E, LINC01547, NFATC2IP, GRM5, APOB, RYR1, NUS1, PPP2CA,
LINC00597, VCPKMT, NT5DC3, SH2D4A, OSGIN2, USP34, CLIC3, ARL6, SNX4, TTC13, ACBD3, ATRNL1, TKTL2, TMEM106B, LOC100286895, SLC34A2, LAMP3, AGMO, YKT6, FBXO47, DNAJB7, NCKAP1, PTP4A1, RHEBL1, TLL1,
SLC2A13, ZNF654, NELL2, VPS13C, CUL2, LMLN, ZFP2, GLYR1, KCNQ1DN, DNAH12, CTXN3, FAM3C, PAX9, GNG2, MIDN, CDH12, NPBWR1, UBXN2B, SLC71A1, ANKRD20A5P, WDR27, C1orf198, STARD4, LIM2, ZRANB3,
UMAD1, SLC25A12, ELOVL5, TARBP1, GALNT13, TM9SF3, PTER, MORN1, PRRG4, NARS2, NAA35, CLXN, DYNC2I1, EIF2S1, ZDHHC6, NUDCD3, UTP15, TMEM207, OPN1MW, GSDMB, EEIG2, STX11, OLA1, RAB18, RIC8B,
PFKFB4, TMEM70, GRM7, RNF32, DNM3, KLRF1, DIPK1A, PIGA, HEATR5B, PRSS42P, LOC399815, GPHN, SLC33A1, ALKAL1, ANGPTL5, SRD5A2, DDX3X, COL19A1, ATP6V1C1, PARVG, TFE3, TRNT1, LSM11, TUBB1, YWHAQ,
LRP11, MAP2, KRT15, GCC2, NNT, ARHGEF33, RABEP1, STRBP, IMPA1, CNTN3, PCDHGC4, FLJ45248, GTF2E1, ERICH3, SESN1, LYRM2, RBBP5, DDX25, ACTR10, C12orf71, HTR4, USO1, ASB1, ANKRD6, MYLK4,
ITSN2, ATP6V1A, FSAF1, RAB12, RRAS2, ENTPD6, SETP10, LMBR1, NR1I2, TRAPPC13, SCAND3, WNT2, CLUL1, CCDC186, ZNF41, NUDT12, DTD2, COG6, SMIM43, TPCN2, AKIRIN1, SEC24D, DPY19L2P2, ARL5B, SACS,
MINDY2, ZNF280C, CCN3, LRRC37A16P, MARK1, CCNH, RAP2A, AARD, PHTF1, BAAT, PI4KA, ZFYVE9, SC5D, GABRA5, CCDC125, FUT4, P2RY1, RAB6D, ABCA2, SLC11A2, PLXND1, NT5C2, MKRN3, CRHR1, PARVB,
CLDN7, ITGA1, OR2T8, TMX3, LOC100132356, MTRR, U2SURP, LOC100287728, SULF1, RNF217, RHOT1, PTPRG, PTPRQ, KIAA0232, CLDN12, ARL10, NDST3, DIPK2A, REV3L, EXOC3-AS1, CCDC90B, NBN, SLC25A21, TNKS2, ADSS2,
GRXCR1, USP37, FAM184A, HNRNPLL, USP14, SEMA3A, PPP2R2B, GALNT1, ZNF518B, ANKRD46, EBF2, ATP1B3, ETF1, PPM1A, SLC25A33, HSPA13, DLEC1, ZKSCAN1, MOB4, NUDT11, ADGRB3, SRSF8, CHPT1, SLC36A4, TAF1L,
SH2D4B, DDX1, MKRN1, ATXN10, MMP16, DCST1, RIC3, PURG, PCNX2, IGSF3, LRRC8B, PIP4K2B, SMC6, EDEM3, IFT70B, L3MBTL1, GLMN, YEATS4, PIWIL2, SLC35E2B, OR7D2, TAPT1, TMF1, CCDC187, RHEX,
BZW1, CCDC196, ZBTB21, CFAP251, NEBL, TMC7, ACSL3, WDR82, HIGD1A, NUCKS1, CDKN2AIP, SIM2, ANKEF1, MEP1A, POPDC1, MS4A2, PRKAR1A, ZFP90, MSMO1, CHORDC1, SETD6, MAP3K9, BACE1, BMPER, AIFM1,
PCDHB17P, CCDC126, DNAJB14, RAD9B, FAM114A2, ENPP2, KBTBD3, SCAI, CANT1, LOC100132005, PIK3R1, LINC03124, FRA10AC1, ZNF23, COPS7B, SLC60A2, GRK3, SENP8, ENTPD7, ZSCAN31, USP6, G2E3, NIPSNAP3A, ATG4C, CST7,
KCNMB4, CRYBG1, TSPAN17, PCOLCE2, TOMM20, LOC387820, FGG, AVL9, CLOCK, SCCPDH, SEC24A, CCDC148, DNAJA3, CD3D, ANKRD20A8P, CBX3P2, FAM153B, PRKCE, TRAF3, ZNF514, OR51B5, EIF2AK2, CEP164, DUSP28, HMGN4,
HIPK4, TRIM51EP, NAALAD2, RPS6KA6, VMP1, ATP6AP2, FBXO3, DEGS1, TYRP1, PASD1, RBM46, GTF2A1, ZNF77, KLHL15, EFNB2, APOLD1, ZC3H15, HERC1, AXIN2, TBC1D25, RB1CC1, LOC441228, PTPN9, ITPRID1, FLT3,
GRPEL2, MAP3K2, ADCK2, HSF4, GPATCH11, XPOT, MAP3K7, TNN, ADI1, OPRK1, PSMC6, NUDT13, GABBR1, DCP2, LGMN, ADARB1, NKIRAS1, TRAPPC8, KPNA4, KLHL23, ZNF697, TTLL13, MET, IARS1, SNX10,
CD300LF, EEF1A1P9, NKTR, ACER3, CAP1, FBXL5, VPS41, CHRNB4, DYNC2H1, CALML5, CADM1, SLITRK4, RAB11FIP4, PPIP5K2, ERICH5, GRAMD1B, CORO2A, FRAS1, PLCB2, DDX5, C1GALT1, SPMIP9, EMC1, PPP3CB, TRIM7,
SPINT2, SLC27A2, OTUB2, PCDHGB2, SEC62, ANKRD44, TRPC4, SIGLEC9, NUB1, ARL8B, HOOK3, SERPINA1, TRIM6, ZXDA, TAB3, PGLYRP1, NPCDR1, CASP8AP2, ARFGEF3, MSANTD2, SREK1IP1, ECEL1, CENPO, ZNF510, ADCK5,
G3BP2, SPIDR, DCAF8L1, CSE1L, SGSM1, BIK, CDC16, CYP2D6, TTPA, GGNBP2, DNAAF1, CPT1B, MNMIP1, PLXNA1, PARG, TM9SF2, DPYD, UBE2N, TMEM82, IL36G, DCAF6, TOP2B, TMEM192, LAMA2, GRAMD2A,
CXCL17, ARHGEF7, CXorf38, GHITM, TMEM35A, IGF2BP2, TMEM65, FOXD4, MIER1, PAGE4, PRMT6, RCVRN, CCT2, TOR1B, TBC1D9, ZNF271P, RAP1B, ZNF585A, PTPDC1, KLHL36, TMCC3, LIPH, PNO1, ARF4, TCEANC,
PGM2L1, TMEM168, NAP1L6P, HEY1, ABHD10, GGPS1, GRB2, ZCCHC18, TP63, CFAP95, CDC50A, TDP2, TMEM67, CAND1, POLR1B, ZNG1A, ANKRD12, EGR2, MAP3K21, FCRL2, PTPRN2, GTPBP6, PNPLA4, CATSPERG, PSD4,
PGRMC1, STK31, ANKRA2, WSB2, LOC100133211, ZNF331, DNAJA2, ANKFY1, C10orf53, ATRX, PELP1, PDS5A, CCDC112, SPRR2G, ECHDC1, NUCB2, IL36R, PDE11A, HEXA-AS1, RFK, LOC440173, CHM, MIOS, SCUBE3, CEP120,
CD200, CYP4X1, RASL11B, CDHR3, ZKSCAN5, FICD, C1DP3, CCPG1, LYPD8, ICA1, TRIM23, BDKRB1, RRAGB, CFAP92, NEGR1, BAG2, ACLY, PHACTR3, PDE10A, CDC5L, GRHL3, PANK2, ANKRD19P, PPP1R21, NDUFA5,
PEX3, ACTRT3, CLIP1, ZNF26, KIAA1671, SLC9A7, PTBP2, GOLGA5, VILL, PTPN12, PIWIL4, UTP14A, SIRT5, NRAP, CEP162, FBXO22, SPATA6L, RNGTT, LMO3, LONRF1, CDKL1, SLC38A7, BDKRB2, PUM2, EPB41L4A,
SHISA2, PRR14L, ZKSCAN2, STMND1, BMP2, RBBP7, MTX2, EEA1, SLC6A15, IL4, PCDH17, WDR26, SGMS1, ARHGEF16, TSPAN13, CACHD1, FMN2, PDZD7, SCML4, CASS4, TADA2B, MARCHF6, CMAS, SLC7A14, CYB5R4,
ANO6, PF4V1, LPA, BICRAL, ATG3, SUGT1P4-STRA6LP-CCDC180, FEM1B, DGKB, INO80D, FLJ21408, TMEM64, UGGT2, RAB22A, KHDRBS2, PALM2AKAP2, TTC5, SCN9A, SCG5, SLC44A3, FBXO21, BBS7, MFSD6, ERC2, PDE2A, TFPI2,
STYK1, PIGB, NLGN4X, ATXN1, RAB11A, PIK3R4, REL, HOXA4, SLC25A34, HTR2A, DNAJC25-GNG10, PTPRT, ADCY8, CFAP65, PPTC7, G6PC2, ERI1, ACVR1B, ANKRD20A13P, LTV1, TMEM268, VANGL1, ERGIC2, SLC2A3P1, CNTNAP3P2,
RFC3, PALB2, UBE2W, GTF3A, CEP15, KRT19, GTF3C4, KIAA1328, FBXL2, ABHD17C, PPP1R27, SAMD8, CACUL1, CCDC122, OR2T2, FAM78B, MDGA2, PRDM10, DEPP1, CDYL2, CDH10, GPR173, SLC23A2, DMRTC2, PPP1R9A,
SHISAL1, LOC646127, WWC2, MAP3K8, SYNGR2, DENND10, RSPH10B, ESR2, UBE2A, DYRK1A, AMZ2P1, NHS, CABP1, CPD, DGKE, MIB1, RAPGEF4, OVGP1, SCFD1, TPP2, LMBRD2, EFCAB5, FCMR, DRC7, GARNL3,
MXD1, CELF4, GPR139, DPP4, CDS1, ZNF605, ZNF623, CERS6, POTEF, TGFBRAP1, PYGO1, ZNF284, ZNF793, GRIA4, NMUR1, ZNF285, LRAT, CUL3, VSIG10L, PPP4R3B, INTS10, KCNJ12, RNF19A, STRN3, ZFP28,
NIPAL1, SDAD1, MSTO1, RTL6, TTC21A, FAM8A1, CYTIP, SYTL4, ELOVL6, ENTPD3, ADGRG5, XIAP, SLITRK2, CMPK1, ZNF556, ZNF713, MORC3, TTLL2, ACOT2, P4HTM, KCNC2, SNTG1, SEL1L, B4GALNT2, PRORSD1P,
DHH, TIGD6, LMTK1, IGFL2, ANKRD13C, FEM1C, KDF1, CTPS1, MDH1B, LOC285074, NIM1K, PLEKHA1, TARS1, REPS2, NAP1L2, GUCY1B1, YY1P2, PDIA6, OSBPL8, PCM1, CATSPERD, KPNA3, TRIM37, NHLRC3, TMEM47,
THOC7, CYP2R1, SH3GLB2, ANKRD20A11P, LOC642131, PBRM1, TMCC1, ABCE1, HSPA14, AEN, GSTA5, CORIN, MRPS5, MYRIP, CCNO, AZI2, TRIM32, EN1, CEP83, DCLRE1A, PI4K2B, CES5A, ST6GAL2, CPEB2, GRM8,
KLHL1, SEMA4F, SYNPO2, EPS15, KIAA1217, OLFM3, AGTPBP1, PDGFRL, MAL2, USP33, TTLL12, ZNF407, OR2H1, IARS2, SRD5A3, LOC728175, ABCA17P, SESN2, ABI2, NTNG1, KANSL2, DMXL2, MYO1H, STRAP, CSDE1,
TGFA, CRBN, TMEM267, AMD1, GPRASP3, PLCL2, IER3IP1, PTGER3, TMPRSS15, KIF3B, MTMR8, CAPRIN2, SERPINI1, ZNF267, CDK12, TNIP3, AFDN, TRPC7, KLRK1, SEMA3F, TMPRSS13, RPUSD3, ARSK, NDEL1, SLC68A1,
ATP13A3, GLYATL1, STK32A, SLC9B2, DNAJC16, CNTNAP4, ANKRD7, NLRP3, KLHL27, NKG7, CATSPERQ, CNTFR-AS1, CACNA1C, TSR1, CCDC91, KLHL2, ADAMTSL5, CTSO, GOLGA6C, RAB41, KRABD4, ZNF667, RAD17, GAS7, KPLCE,
CCL25, SPDYE1, URB1, KAT7, GEN1, CLASP2, LOC100288315, CPNE4, SPAM1, ORC4, RYR2, MGC45800, POGLUT1, CCDC181
